Organism: Arabidopsis thaliana
Source: Gene Ontology annotations
Aspect: biological process
Evidence codes: IBA biological aspect of ancestor; IEA electronic annotation; IEP expression pattern; IGI genetic interaction; IMP mutant phenotype

Genes annotated directly (33):
- AT1G71410 (ARM repeat superfamily protein): involved in, IMP PMID:28751315
- AT1G74800 (Galactosyltransferase family protein): acts upstream of or within, IMP PMID:26690932
- AT3G02242 (root meristem growth factor-like protein): involved in, IMP PMID:23370719
- AT3G06440 (Galactosyltransferase family protein): acts upstream of or within, IMP PMID:26690932
- AT3G11600 (E3 ubiquitin-protein ligase): acts upstream of or within, IGI with AT3G11600 PMID:28526410
- AT3G57630 (exostosin family protein): acts upstream of or within, IMP PMID:28358137
- AT4G21060 (Galactosyltransferase family protein): acts upstream of or within, IMP PMID:26690932 | involved in, IMP PMID:26690932
- AT4G35987 (S-adenosyl-L-methionine-dependent methyltransferases superfamily protein): involved in, IMP PMID:24285794
- AT5G06270 (uncharacterized protein): acts upstream of or within, IGI with AT3G11600 PMID:28526410
- AT5G41950 (Tetratricopeptide repeat (TPR)-like superfamily protein): acts upstream of or within, IMP PMID:26941089
- AT5G61350 (Protein kinase superfamily protein): acts upstream of or within, IMP PMID:24769480; IMP PMID:29802213
- BHLH32 (basic helix-loop-helix 32): acts upstream of or within, IMP PMID:17376028
- CYSC1 (cysteine synthase C1): acts upstream of or within, IMP PMID:20935247; IMP PMID:29490083
- ETC1 (Homeodomain-like superfamily protein): involved in, IGI PMID:15063185
- ETC2 (Homeodomain-like superfamily protein): involved in, IMP PMID:15604688
- HKL1 (hexokinase-like 1): acts upstream of or within, IMP PMID:22366209
- LRL1 (LJRHL1-like 1): acts upstream of or within, IMP PMID:19675148 | involved in, IEA
- LRL2 (LJRHL1-like 2): acts upstream of or within, IMP PMID:19675148 | involved in, IEA
- LRL3 (LJRHL1-like 3): acts upstream of or within, IMP PMID:19675148 | involved in, IEA
- P4H13 (2-oxoglutarate (2OG) and Fe(II)-dependent oxygenase superfamily protein): acts upstream of or within, IMP PMID:21680836 | involved in, IBA
- P4H2 (P4H isoform 2): acts upstream of or within, IMP PMID:21680836 | involved in, IBA
- P4H5 (2-oxoglutarate (2OG) and Fe(II)-dependent oxygenase superfamily protein): acts upstream of or within, IMP PMID:21680836 | involved in, IBA
- PEN3: involved in, IMP PMID:19648296
- PME3 (pectin methylesterase 3): acts upstream of or within positive effect, IMP PMID:28375469
- RHS13: involved in, IMP PMID:28138059; IEP PMID:28837399; IMP PMID:28837399
- ROPGEF11 (rop guanine nucleotide exchange factor-like protein): acts upstream of or within, IMP PMID:20551316
- RRA1 (Nucleotide-diphospho-sugar transferase family protein): acts upstream of or within, IMP PMID:21680836 | involved in, IEA; IBA
- RRA2 (Nucleotide-diphospho-sugar transferase family protein): acts upstream of or within, IMP PMID:21680836 | involved in, IEA; IBA
- RRA3 (Nucleotide-diphospho-sugar transferase family protein): acts upstream of or within, IMP PMID:21680836 | involved in, IEA; IBA
- RSH3: involved in, IMP PMID:19448035
- UTr7 (UDP-N-acetylglucosamine (UAA) transporter family): acts upstream of or within, IMP PMID:22933714
- VTI13 (vesicle transport V-snare 13): acts upstream of or within, IMP PMID:24737717
- XEG113 (xyloglucanase 113): acts upstream of or within, IMP PMID:21680836

Further genes annotated to more specific terms (81):
- ABCB4 (ATP binding cassette subfamily B4)
- ACT1 (actin 1)
- ACT11 (actin-11)
- ACT12 (actin-12)
- ACT2 (actin 2)
- ACT3 (actin 3)
- ACT4 (actin 4)
- ACT7 (actin 7)
- ACT8 (actin 8)
- AGD1 (ARF-GAP domain 1)
- AGP14 (arabinogalactan protein 14)
- AL6 (alfin-like 6)
- ARAC5 (RAC-like GTP binding protein 5)
- AT1G01910 (P-loop containing nucleoside triphosphate hydrolases superfamily protein)
- AT1G24620 (EF hand calcium-binding protein family)
- AT1G48550 (Vacuolar protein sorting-associated protein 26)
- AT1G76880 (Duplicated homeodomain-like superfamily protein)
- AT2G01060 (myb-like HTH transcriptional regulator family protein)
- AT2G41970 (Protein kinase superfamily protein)
- AT2G42100 (Actin-like ATPase superfamily protein)
- AT2G42170 (Actin family protein)
- AT3G01730 (uncharacterized protein)
- AT3G43960 (Cysteine proteinases superfamily protein)
- AT3G56930 (DHHC-type zinc finger family protein)
- AT4G16444 (tail-anchored protein insertion receptor WRB-like protein)
- AT5G49680 (SABRE-like protein)
- AT5G51310 (2-oxoglutarate (2OG) and Fe(II)-dependent oxygenase superfamily protein)
- AT5G63220 (golgi-to-ER traffic-like protein)
- ATCSLB05 (Cellulose synthase family protein)
- AtHB23 (homeobox protein 23)
- CIPK13 (CBL-interacting protein kinase 13)
- CIPK18 (CBL-interacting protein kinase 18)
- COW1 (Sec14p-like phosphatidylinositol transfer family protein)
- CSLD2 (cellulose-synthase like D2)
- DFB (DHFS-FPGS homolog B)
- EMB3011 (RNA helicase family protein)
- EXPA7 (expansin A7)
- GCP2 (gamma-tubulin complex protein 2)
- HAM1
- HAM2
- HAM3 (GRAS family transcription factor)
- HB16 (homeobox protein 16)
- IBR1 (indole-3-butyric acid response 1)
- IBR10 (indole-3-butyric acid response 10)
- IBR3 (acyl-CoA dehydrogenase-like protein)
- KT1
- maMYB (Duplicated homeodomain-like superfamily protein)
- MAP18 (microtubule-associated protein 18)
- MOP10 (Pollen Ole e 1 allergen and extensin family protein)
- MRH2 (Armadillo/beta-catenin repeat family protein / kinesin motor family protein)
- MYA2 (myosin 2)
- NRAMP2 (NRAMP metal ion transporter 2)
- PI-4KBETA1 (phosphatidylinositol 4-OH kinase beta1)
- PI-4KBETA2 (phosphatidylinositol 4-OH kinase beta2)
- PID (Protein kinase superfamily protein)
- PIN3 (Auxin efflux carrier family protein)
- PIN6 (Auxin efflux carrier family protein)
- PIP2;4 (plasma membrane intrinsic protein 2;4)
- PIP5K3 (1-phosphatidylinositol-4-phosphate 5-kinase 3)
- RAC3 (RAC-like 3)
- RHD4 (Phosphoinositide phosphatase family protein)
- RHD6
- RHS8
- RLP48 (receptor like protein 48)
- ROP2 (RHO-related protein from plants 2)
- ROPGEF4 (RHO guanyl-nucleotide exchange factor 4)
- RPN10 (regulatory particle non-ATPase 10)
- RSH2
- SHV2 (COBRA-like extracellular glycosyl-phosphatidyl inositol-anchored protein family)
- TCTP (translationally controlled tumor protein)
- TOPP8 (Calcineurin-like metallo-phosphoesterase superfamily protein)
- TOPP9 (Calcineurin-like metallo-phosphoesterase superfamily protein)
- TUBG1 (gamma-tubulin)
- UBP14 (ubiquitin-specific protease 14)
- VLN4 (villin 4)
- XIB (myosin XI B)
- XIG (myosin-like protein XIG)
- XIH (Myosin family protein with Dil domain-containing protein)
- XIK (myosin family protein with Dil)
- XXT5 (xyloglucan xylosyltransferase 5)
- ZFP5 (zinc finger protein 5)

GO term: root hair cell development
The process whose specific outcome is the progression of a root hair cell over time, from its formation to the mature state.
Identifier: GO:0080147
Parent terms: is a cell development; part of root hair cell differentiation
Child terms with annotated genes: root hair elongation (84)
